P5.ppar
Caenorhabditis elegans, Alliance of Genome Resources curated wild-type expression

Right daughter cell of P5.ppa, fuses into hermaphrodite vulC syncytium.

Identifier: WBbt:0004478
Parent terms: is a vulval syncytia precursor

Genes expressed here (5):
- perm-5 (PERMeable eggshell): (Nematoda Life Stage, in situ reporter) PMID:11997343
- R12E2.7 (uncharacterized protein): (Nematoda Life Stage, in situ reporter) PMID:11997343
- nhr-57 (Nuclear hormone receptor family member nhr-57): (Nematoda Life Stage, in situ reporter) PMID:31126994
- B0034.1 (Glycine rich superfamily member): (Nematoda Life Stage, in situ reporter) PMID:11997343
- W05B10.4 (Ras-associating domain-containing protein): (Nematoda Life Stage, in situ reporter) PMID:11997343
